Organism: Bos taurus
Source: Gene Ontology annotations
Aspect: biological process
Evidence codes: IEA electronic annotation

Genes annotated directly (1):
- GATA6 (GATA binding protein 6): involved in, IEA

GO term: negative regulation of sebum secreting cell proliferation
Any process that stops, prevents or reduces the frequency, rate or extent of sebum secreting cell proliferation.
Identifier: GO:1904003
Synonyms: down regulation of sebum secreting cell proliferation; down-regulation of sebum secreting cell proliferation; downregulation of sebum secreting cell proliferation
Parent terms: is a negative regulation of epithelial cell proliferation; is a regulation of sebum secreting cell proliferation
Regulates: negatively regulates sebum secreting cell proliferation
